Gene set: chmp1a
Organism: Homo sapiens
Source: Harmonizome dataset GeneRIF Biological Term Annotations
Set type: biological term
Association: gene-biological term associations from literature-supported statements describing functions of genes
Measurement: association by literature curation
charged multivesicular body protein 1A. This gene encodes a member of the CHMP/Chmp family of proteins which are involved in multivesicular body sorting of proteins to the interiors of lysosomes. The initial prediction of the protein sequence encoded by this gene suggested that the encoded protein was a metallopeptidase. The nomenclature has been updated recently to reflect the correct biological function of this encoded protein. Several transcripts encoding different isoforms have been found for this gene. [provided by RefSeq, Dec 2012] (NCBI Entrez Gene Database, 5119)

Genes (9):
BMI1, CHMP1A, CHMP1B, CHMP3, CHMP7, STAMBP, USP8, VPS4A, ZC3HAV1L
